Organism: Macaca mulatta
Source: Gene Ontology annotations
Aspect: molecular function
Evidence codes: IBA biological aspect of ancestor; IEA electronic annotation

Genes annotated directly (1):
- SLC19A1 (solute carrier family 19 member 1): enables, IBA; IEA

GO term: folate:monoatomic anion antiporter activity
Enables the transfer of a solute or solutes from one side of a membrane to the other according to the reaction: Folate derivative (out) + anion (in) = folate derivative (in) + anion (out). The Reduced Folate Carrier (RCF(SLC19A1) acts by an antiport mechanism. RCF carries several folate derivatives: MTX, PMX, ratitrexed, pralatrexate, 5-methyl THF, and 5-formyl THF.
Identifier: GO:0008518
Parent terms: is a monoatomic anion transmembrane transporter activity; is a folic acid transmembrane transporter activity; is a antiporter activity
